PMC9569368-41419 2022 5314 MOESM4 ESM.xlsx-H3K27ac Up 2-fold-Unnamed 10
Homo sapiens, Enrichr library Rummagene signatures

Study: PMC9569368
Set type: gene sets mined from supplementary tables of open-access papers
Resource: https://rummagene.com/

Labelled up (1160):
ABCA4, ABCC3, ABCC6, ABCC8, ABHD12, ABLIM2, ABLIM3, ABR, ABTB3, ACER2, ACOT11, ACOXL, ACSL6, ACSS2, ACTBL2, ACTN1, ACTR3B, ACVRL1, ADAM18, ADAMTS12, ADAMTS15, ADAMTS17, ADAP1, ADARB1, ADARB2,
ADCK1, ADGRD1, ADGRF1, ADGRF3, ADORA1, ADRA2B, ADRA2C, ADRB2, AFAP1L1, AFAP1L2, AGAP1, AGK, AGTPBP1, AIF1L, AIG1, AIRE, AK5, AKAP1, AKAP7, AKR1B1, ALDH1B1, ALG1, ALG1L2, ALG2, ALK,
ALPG, ALPI, ALPP, ALS2CL, ALX4, AMBP, AMDHD1, AMIGO1, AMPD3, ANGPTL2, ANK1, ANKEF1, ANKRD23, ANKRD28, ANKS1B, ANO10, ANO6, ANP32A, ANP32CP, AP3M1, APOA1, APOB, APOL6, AQP6, AQP9,
ARAP1, ARHGAP1, ARHGAP12, ARHGAP22, ARHGAP23, ARHGAP24, ARHGEF10, ARHGEF28, ARHGEF9, ARL13A, ARL15, ARL4C, ARL4D, ARMH3, ARRB1, ARSB, ARSI, ASAP2, ASCL5, ASIC2, ASIP, ATAD2B, ATG10, ATG16L1, ATOH1,
ATP2B4, ATP5MC3, ATP5MJ, ATP6AP2, ATP6V1B2, ATP8A1, ATPAF2, ATXN7L1, AUTS2, B3GALT5, B4GALT5, BACH2, BARHL1, BATF3, BCAN, BCAR3, BCDIN3D, BCL7A, BDKRB1, BDKRB2, BDNF, BEGAIN, BEND5, BMPER, BOD1,
BOD1L2, BPGM, BRD7, C1QC, C1QL1, C1QL3, C8B, CACNA2D3, CACUL1, CALM2, CAMK1G, CAMK2B, CAMTA1, CAPN13, CAPN3, CAPN5, CAPRIN1, CBLB, CCBE1, CCDC102A, CCDC160, CCDC167, CCDC182, CCDC185, CCDC190,
CCDC33, CCDC85C, CCDC88C, CCNJL, CCNY, CCT6B, CD160, CD164, CD180, CD34, CD3D, CD40, CD40LG, CD5, CD82, CDC14A, CDC14B, CDC14C, CDC42BPG, CDC50B, CDCP1, CDH1, CDH11, CDH22, CDHR3,
CDK15, CDK5RAP2, CDK5RAP3, CDX1, CEBPD, CELF4, CELSR1, CENPA, CEP164, CEP192, CEP350, CFAP20DC, CFAP221, CHAT, CHD1, CHGA, CHIC2, CHM, CHMP1A, CHRM1, CHRNA3, CHRNA9, CHST1, CHST11, CHST15,
CHST2, CHST3, CHSY1, CILP2, CKMT2, CLDN19, CLDN23, CLEC3B, CLINT1, CLIP4, CLMN, CLSTN2, CMIP, CMKLR1, CMPK2, CMSS1, CMTR1, CNIH3, CNKSR2, CNNM3, CNTFR, CNTLN, CNTN1, CNTN2, CNTNAP5,
COL13A1, COL22A1, COL24A1, COL28A1, COL2A1, COL6A5, COL6A6, COLEC12, COLQ, COMMD9, CORO1A, CORO2A, CORO2B, CORO7, COX4I2, COX7A2L, CPA1, CPEB4, CPLX2, CPNE2, CPNE5, CPZ, CRABP1, CRACR2A, CRB1,
CRB2, CREB5, CRTC1, CSF1, CSF1R, CSNK2A1, CSNK2A3, CSRNP1, CST7, CTIF, CTNNA2, CTNNB1, CTNND1, CTTN, CTTNBP2, CX3CL1, CXCL12, CYB5A, CYB5R2, CYP26B1, CYTH3, DAAM1, DAAM2, DAB2IP, DAP,
DAPK2, DCAKD, DCLK3, DCP2, DCSTAMP, DCTN6, DCUN1D2, DDC, DDX41, DEFB136, DENND3, DERA, DGKG, DICER1, DISC1, DISP1, DISP3, DLG1, DLG5, DLGAP4, DLK1, DLX6, DMRTA2, DMRTB1, DNAJA2,
DNAJB9, DNAJC1, DNASE1, DOCK4, DOK7, DPF3, DPP6, DPYSL2, DRD2, DRGX, DSCAML1, DTNA, DTNBP1, DTX1, DUSP4, DYNC1I1, DYSF, EAF1, EBF3, EBP, ECE1, EDAR, EDEM1, EDEM2, EDN2,
EED, EEPD1, EFR3A, EGLN3, EHD3, EID3, EIF4EBP3, EIPR1, ELAVL4, ELMO1, EML6, ENDOV, ENHO, ENOX1, ENTPD6, EP400, EPAS1, EPB41L4B, EPHA8, EPS15L1, ERBB4, ERRFI1, ESYT3, ETS1, ETS2,
ETV3, ETV5, EVL, EVPL, EXOG, EZR, FABP6, FAIM2, FAM162A, FAM167A, FAM171A1, FAM171B, FAM184A, FAM193B, FAM219A, FAM222A, FAM241B, FAM3C, FAM53A, FAM76B, FANCA, FANCC, FARS2, FAT2, FBXO38,
FBXW10, FBXW10B, FBXW11, FDX1, FGD2, FGD5, FGF1, FGF19, FGF2, FGF9, FGFR2, FGL2, FHIT, FHOD3, FLT1, FMO1, FMOD, FNDC3A, FOXC1, FOXK1, FOXN3, FOXO1, FRMD3, FRS3, FSHR,
FSTL4, FYN, FZD7, GABRG3, GABRP, GADD45A, GALNT17, GALNT18, GALNT2, GAP43, GAPVD1, GARIN4, GAS1, GAS2, GASK1A, GATB, GCOM1, GDAP1, GDF10, GDPD5, GEM, GFAP, GFRA2, GGTA1, GLIS1,
GLT8D2, GMDS, GPAT2, GPAT3, GPATCH2, GPR151, GPR176, GPR20, GPR37L1, GPR61, GPRC5C, GRAMD1B, GRIA3, GRIK2, GRK5, GRM4, GSG1L, GYPC, HAAO, HACD4, HACE1, HAPSTR1, HAS2, HCLS1, HEG1,
HELT, HEPHL1, HEYL, HHAT, HHIPL2, HIVEP2, HIVEP3, HK1, HOPX, HPCAL1, HS1BP3, HS3ST2, HS6ST1, HSF2, HSPA12A, HSPA4, HSPA9, HSPBAP1, HTATIP2, HTR3A, HTR3B, HTR4, HTRA1, HTRA3, HUNK,
IBA57, ICOS, ID4, IFI27, IFI27L1, IFI27L2, IFT52, IFT57, IFT81, IGFBP2, IGFBP3, IGFBP5, IGSF3, IGSF5, IL9R, INO80C, INPP4A, INSC, INSM1, IP6K3, IQCF6, IQSEC1, IREB2, IRF1, IRX5,
ISCA2, ISM1, ITGA4, ITPK1, ITPR2, ITPR3, JAKMIP1, JARID2, JAZF1, JCAD, JMJD1C, KALRN, KAZN, KCNC4, KCNF1, KCNG1, KCNH6, KCNIP1, KCNJ11, KCNJ12, KCNJ18, KCNK16, KCNK3, KCNK6, KCNK9,
KCNMA1, KCNN3, KCTD15, KCTD16, KDM4C, KDM6A, KIAA1217, KLF11, KLF13, KLF5, KLHDC8A, KLHL24, KLHL29, KLHL3, KLHL6, KRABD3, KRT19, LACTB, LAMB3, LBR, LCP1, LDHD, LDLRAD4, LEFTY2, LEMD1,
LHCGR, LHFPL2, LHPP, LHX8, LIF, LIMK2, LINGO1, LMOD2, LONRF2, LOXHD1, LOXL4, LPAR5, LPCAT2, LPIN1, LPIN2, LRFN2, LRMDA, LRRC18, LRRC2, LRRC32, LRRC4, LRRC55, LRRC63, LRRC71, LSM14A,
LSS, LTBP2, LYPD2, LZTS1, MAD1L1, MAMDC2, MAP10, MAP1B, MAP2K3, MAPK9, MAPKAP1, MARCHF11, MARK1, MAST4, MAT2B, MB, MBNL2, MCC, MCM10, MCRS1, MDGA1, MED10, MED30, MED9, MEGF11,
METRNL, MEX3B, MFNG, MGAT4A, MGAT5, MGMT, MGST2, MICAL2, MID1, MINDY4, MIS18A, MKRN1, MKRN4P, MLLT1, MLXIP, MMAB, MMP28, MNAT1, MOGAT2, MOK, MPHOSPH10, MPZL1, MREG, MRGPRX2, MRGPRX3,
MRO, MRPL17, MRPL46, MRPS22, MRPS23, MRPS33, MSRA, MSX2, MTHFD1L, MVK, MXI1, MXRA7, MYBL2, MYBPH, MYLK, MYLK2, MYLK3, MYO3B, MYRIP, MYZAP, NAALADL2, NAB1, NABP1, NALF2, NANOS1,
NARS2, NAV1, NAV2, NBAS, NCAM1, NCAPG2, NCK2, NCKAP5, NCOA5, NDFIP1, NDRG1, NDUFA11, NEDD1, NEDD4L, NEDD9, NEK6, NES, NGB, NGF, NGFR, NHEJ1, NHSL2, NID2, NIPSNAP3A, NIPSNAP3B,
NKX6-3, NMNAT3, NNMT, NOD2, NOL4L, NPC1L1, NPFFR1, NR0B2, NR4A3, NRG1, NRG2, NRN1, NRP2, NRSN1, NRXN3, NSG2, NTM, NTPCR, NTRK2, NUDT1, NUDT16L1, NUPR2, NXPE4, OAT, OCA2,
ODAD4, OLFM4, OLFML2A, OMP, OPCML, OPTC, OR10A2, OR10A5, OR4F16, OR4F21, OR4F29, OR4F3, ORC6, ORM1, ORM2, OSBPL11, OTOS, OTUD7A, P2RY6, P4HA2, PAK1, PANK1, PANX1, PAQR6, PAQR7,
PARD3B, PARP1, PCARE, PCBD1, PCBP3, PCDH1, PCDH7, PCSK1, PDCD1LG2, PDCD2, PDE2A, PDGFRL, PDIA5, PDZRN3, PEAR1, PFKFB3, PFKP, PGBD5, PHACTR3, PIGG, PIK3C2B, PIK3C3, PIK3R3, PIM1, PKD1L1,
PKDCC, PKP1, PLAC8, PLD2, PLD6, PLEKHA6, PLEKHA7, PLEKHM3, PLEKHO2, PLXDC1, PLXNA2, PLXNA4, PM20D1, PNOC, PODN, PODXL, POLL, POLR2M, POMGNT2, POU3F2, PPARGC1B, PPFIA4, PPFIBP2, PPIF, PPM1L,
PPM1M, PPP1R12B, PPP1R2, PPP1R2B, PPP1R2P1, PPP2R1B, PPP2R2B, PRAG1, PRDM10, PRDM5, PRELP, PRKAG2, PRKCE, PRLHR, PRLR, PRMT2, PROCR, PRR7, PRSS1, PRSS2, PRSS23, PRSS3, PRSS3P2, PRSS56, PRTG,
PRXL2A, PSAT1, PSD2, PSEN2, PSMG1, PTGIS, PTH2, PTP4A3, PTPN2, PTPN20, PTPRJ, PTPRO, PURG, PXDN, PYCR2, PYGB, QSOX1, RAB12, RAB37, RAB3GAP2, RAC2, RACGAP1, RALY, RANBP2, RANBP3,
RAPGEF3, RARS1, RASD2, RASEF, RASGRF1, RASGRF2, RBM19, RBM20, RBM44, RBP3, RCSD1, RDH14, REEP1, RELN, RET, RETREG1, RFC3, RFTN1, RGS3, RGS4, RGS5, RGS7, RGS9, RHOBTB1, RHOH,
RIMBP2, RIN2, RNF6, RNF8, ROBO2, ROBO3, RPA1, RPH3A, RPL37A, RPL37AP8, RPP25, RPS7, RPUSD4, RRM2, RSPO1, RUBCNL, RUFY4, RYR2, RYR3, S100A2, S100A3, S100A7, S100A7A, S100A7P3, SACK1A,
SCARA3, SCARB1, SCG2, SCG3, SCN10A, SCN5A, SDC1, SDC2, SDK1, SEC31B, SEC61G, SECISBP2, SELENOK, SELENON, SEMA5B, SEPTIN10, SEPTIN9, SERGEF, SERPINB9, SERPINE1, SFRP1, SGCD, SGK2, SH2B3, SH2D3C,
SH2D4B, SH3BGR, SH3BP5, SH3D19, SH3GL2, SH3PXD2A, SH3RF2, SH3RF3, SHB, SHISA5, SIAH2, SIAH3, SIKE1, SIL1, SIPA1L3, SIRPA, SKIC8, SLC13A2, SLC18A2, SLC1A7, SLC22A4, SLC22A8, SLC23A2, SLC25A1, SLC25A33,
SLC25A37, SLC25A4, SLC2A8, SLC35C1, SLC35F6, SLC37A1, SLC38A9, SLC44A5, SLC51B, SLC52A3, SLC5A11, SLC6A2, SLC6A5, SLC7A1, SLC9A1, SLCO2A1, SLCO2B1, SLCO4C1, SLIT3, SMAD2, SMAD3, SMAD7, SMCO4, SMG6, SMIM24,
SMIM29, SMOC2, SNX11, SNX22, SNX9, SOAT2, SORL1, SOX14, SOX6, SPATA22, SPATA31D1, SPATA31E1, SPDYE4, SPIN1, SPIN4, SPNS2, SPOCK1, SPON2, SPPL2C, SPRED2, SPSB4, SPTBN1, SRC, SRCIN1, SRRM3,
SRSF5, SSBP3, SSH2, ST14, ST3GAL1, ST3GAL4, ST6GAL1, ST6GALNAC3, STAC, STEAP1, STEAP1B, STK10, STK35, STRA6, STUM, STYXL1, SUCO, SUGP1, SULF2, SVIL, SYN2, SYN3, SYNDIG1, SYNPO, SYNRG,
SYPL1, SYT2, SYT7, TACC2, TAFA4, TAS2R19, TAS2R20, TAS2R30, TAS2R31, TAS2R33, TAS2R36, TAS2R43, TAS2R45, TAS2R46, TAS2R50, TASL, TBATA, TBC1D2, TBC1D5, TBL1X, TBL1Y, TBX3, TBX4, TCF7, TCOF1,
TECRL, TENM2, TEX10, TEX26, TEX44, TFAP2B, TFCP2L1, TGM2, THADA, THOC1, THSD7A, THSD7B, THY1, TIAM1, TIMP3, TJAP1, TLE1, TLX3, TMCC2, TMCC3, TMEM106C, TMEM119, TMEM120A, TMEM17, TMEM220,
TMEM229B, TMEM237, TMEM238L, TMEM45B, TMOD2, TMPRSS4, TMPRSS5, TMTC1, TMTC2, TNFRSF21, TNNI1, TNP1, TNR, TNS1, TNS3, TOM1L1, TOM1L2, TOR3A, TOX2, TP53I11, TPBGL, TPGS2, TPM1, TRABD2B, TRAF3IP2,
TRAK1, TRAM2, TRAPPC8, TRIB1, TRIL, TRIM32, TRIM8, TRIML2, TRPA1, TRPV2, TSEN2, TSN, TSPAN15, TSPAN9, TTC12, TTC29, TTC39A, TTL, TUBA3C, TUBA3D, TUBG1, TULP3, TUT7, TXK, TYRO3,
UBASH3B, UBE2T, UBE3B, UBL4B, UGGT1, UGP2, ULK3, UNC5B, UNC93A, UPK3BL1, UPP2, UROD, VAPB, VEGFA, VIPR1, VIPR2, VRK2, VSIG8, VSTM2A, VSTM2L, VSTM5, VWA5B1, VWF, WDR20, WDR25,
WDR5, WDR70, WFS1, WIPF1, WLS, WNT2, WNT3, WNT9B, WWC1, WWOX, XYLB, XYLT1, ZBTB17, ZBTB7C, ZC3H12C, ZCCHC9, ZFAND3, ZFHX3, ZFP36L1, ZFP90, ZFPM1, ZMIZ1, ZMIZ2, ZMYND8, ZNF354A,
ZNF354C, ZNF423, ZNF486, ZNF506, ZNF679, ZNF722, ZNF735, ZNF780A, ZNHIT3, ZXDC
